SEC24B (Homo sapiens): relations recorded in curated interaction databases

SEC24B interacts with AAK1 (IntAct/BioGRID) [PMID 27173435]; ACTB (IntAct/BioGRID) [PMID 26496610]; ALK (IntAct/BioGRID) [PMID 35384245]; ANO7 (BioGRID) [PMID 32176628]; ARFRP1 (BioGRID) [PMID 35844135]; ATG2A (IntAct) [PMID 31412244]; ATP2A1 (BioGRID) [PMID 34079125]; B3GAT1 (BioGRID) [PMID 34079125]; BCAR1 (BioGRID) [PMID 33001583]; BET1 (IntAct/BioGRID) [PMID 29568061]; BICD1 (BioGRID) [PMID 28718761]; BRCA1 (BioGRID) [PMID 26831064]; C8G (IntAct/BioGRID) [PMID 28514442, 33961781]; CANX (IntAct/BioGRID) [PMID 29568061]; CAPZA1 (BioGRID) [PMID 35831314]; CAV1 (BioGRID) [PMID 34079125]; CBS (BioGRID) [PMID 26344197]; CCDC6 (BioGRID) [PMID 35384245]; CCDC88A (IntAct/BioGRID) [PMID 27173435]; CCNF (BioGRID) [PMID 36114006]; CDH1 (BioGRID) [PMID 25468996]; CENPA (BioGRID) [PMID 34079125]; CENPJ (IntAct/BioGRID) [PMID 26638075]; CEP128 (IntAct/BioGRID) [PMID 26638075]; CFTR (IntAct) [PMID 36012204].
SEC24B interacts with CLEC4D (BioGRID) [PMID 34709727]; CLEC4E (BioGRID) [PMID 34709727]; CLTA (BioGRID) [PMID 35271311]; CLTC (IntAct/BioGRID) [PMID 26496610]; CTNNB1 (BioGRID) [PMID 27684187]; CUL3 (IntAct/BioGRID) [PMID 21145461]; CXADR (BioGRID) [PMID 34079125]; DAB2 (BioGRID) [PMID 22323290]; DDOST (BioGRID) [PMID 35271311]; DDR1 (IntAct/BioGRID) [PMID 35384245]; DDR2 (IntAct/BioGRID) [PMID 35384245]; DERL1 (BioGRID) [PMID 34079125]; DPP4 (BioGRID) [PMID 34709727]; DVL3 (IntAct/BioGRID) [PMID 27173435]; EBAG9 (BioGRID) [PMID 34079125]; EGFR (IntAct/BioGRID) [PMID 35384245]; EGLN3 (IntAct/BioGRID) [PMID 26972000]; EMD (BioGRID) [PMID 34079125]; EPHA2 (IntAct/BioGRID) [PMID 35384245]; EPHA4 (IntAct/BioGRID) [PMID 35384245]; EPHA5 (IntAct/BioGRID) [PMID 35384245]; EPHA7 (IntAct/BioGRID) [PMID 35384245]; EPHA8 (IntAct/BioGRID) [PMID 35384245]; EPHB2 (IntAct/BioGRID) [PMID 35384245]; ERBB2 (IntAct/BioGRID) [PMID 35384245].
SEC24B interacts with ERGIC2 (BioGRID) [PMID 34079125]; ERN1 (IntAct) [PMID 25742138]; ESR1 (IntAct/BioGRID) [PMID 31527615]; ESR2 (BioGRID) [PMID 29509190]; EVC2 (IntAct/BioGRID) [PMID 26638075]; EYA4 (IntAct/BioGRID) [PMID 27173435]; FBF1 (IntAct/BioGRID) [PMID 26638075]; FGFR1 (IntAct/BioGRID) [PMID 35384245]; FGFR2 (IntAct/BioGRID) [PMID 35384245]; FGFR3 (IntAct/BioGRID) [PMID 35384245]; FGFR4 (IntAct/BioGRID) [PMID 35384245]; FHIP2A (IntAct/BioGRID) [PMID 34882091]; FLT4 (IntAct/BioGRID) [PMID 35384245]; FURIN (BioGRID) [PMID 34709727]; FYCO1 (IntAct/BioGRID) [PMID 20562859]; GABARAP (IntAct) [PMID 20562859]; GABARAPL1 (IntAct) [PMID 20562859]; GARRE1 (BioGRID) [PMID 29395067]; GJA1 (BioGRID) [PMID 34079125]; GJD3 (BioGRID) [PMID 34079125]; GLDC (BioGRID) [PMID 34244482]; GOLGA2 (BioGRID) [PMID 34079125]; GTSE1 (IntAct/BioGRID) [PMID 26496610]; HNRNPK (BioGRID) [PMID 35831314]; HSD3B7 (BioGRID) [PMID 34079125].
SEC24B interacts with IFITM1 (BioGRID) [PMID 34709727]; IFITM3 (BioGRID) [PMID 34709727]; IGF1R (IntAct/BioGRID) [PMID 35384245]; INSIG2 (BioGRID) [PMID 32322062]; INSR (IntAct/BioGRID) [PMID 35384245]; ISCA1 (BioGRID) [PMID 33961781]; KCNA3 (BioGRID) [PMID 27802162]; KCNJ10 (BioGRID) [PMID 26186194]; KCNJ2 (IntAct) [PMID 32541000]; KDF1 (BioGRID) [PMID 32239614]; KIF20A (BioGRID) [PMID 31586073]; KLHL12 (BioGRID) [PMID 35120648]; LAMP1 (IntAct/BioGRID) [PMID 29568061]; LAMP3 (BioGRID) [PMID 34079125]; LATS1 (BioGRID) [PMID 34079125]; LGALS9 (BioGRID) [PMID 31995728]; LMBR1L (BioGRID) [PMID 31073040]; LUZP1 (IntAct/BioGRID) [PMID 27173435]; MAP1LC3A (IntAct) [PMID 20562859]; MCM2 (BioGRID) [PMID 25963833]; MRM3 (IntAct/BioGRID) [PMID 28514442]; MUSK (IntAct/BioGRID) [PMID 35384245]; MYC (BioGRID) [PMID 29467282, 35013218]; NAA15 (BioGRID) [PMID 35831314]; NAA40 (BioGRID) [PMID 33916271].
SEC24B interacts with NBR1 (BioGRID) [PMID 33545068]; NTRK1 (IntAct/BioGRID) [PMID 25921289, 35384245]; NTRK2 (IntAct/BioGRID) [PMID 35384245]; NTRK3 (IntAct/BioGRID) [PMID 35384245]; NUP155 (BioGRID) [PMID 34079125]; NUP88 (IntAct/BioGRID) [PMID 27173435]; OCLN (BioGRID) [PMID 34079125]; OST4 (BioGRID) [PMID 35271311]; OTULINL (BioGRID) [PMID 31056421]; PANX1 (BioGRID) [PMID 34079125]; PATL1 (BioGRID) [PMID 29395067]; PCM1 (BioGRID) [PMID 35384245]; PDCD6 (BioGRID) [PMID 27716508]; PDGFRA (IntAct/BioGRID) [PMID 35384245]; PDGFRB (IntAct/BioGRID) [PMID 35384245]; PFN1 (BioGRID) [PMID 33596420]; PLCG1 (IntAct) [PMID 17474147]; PLEC (IntAct/BioGRID) [PMID 27173435]; PLEKHA3 (BioGRID) [PMID 33961781]; PLEKHA4 (BioGRID) [PMID 31091453]; PML (BioGRID) [PMID 34795231]; PPIE (BioGRID) [PMID 27684187]; PPIP5K2 (IntAct/BioGRID) [PMID 27173435]; PRKN (BioGRID) [PMID 35256949]; PRRC1 (BioGRID) [PMID 33961781].
SEC24B interacts with PSMD13 (BioGRID) [PMID 35831314]; PTBP3 (IntAct) [PMID 22575643]; PTPN1 (BioGRID) [PMID 32877691]; PTPRK (IntAct/BioGRID) [PMID 27880917]; QSER1 (IntAct/BioGRID) [PMID 27173435]; R3HDM2 (BioGRID) [PMID 29395067]; RAB11A (BioGRID) [PMID 34079125]; RAB3B (BioGRID) [PMID 34079125]; RAB4A (BioGRID) [PMID 34079125]; RAB5A (BioGRID) [PMID 34079125]; RAB7A (BioGRID) [PMID 34432599]; RAB9A (BioGRID) [PMID 34079125]; RAD23B (BioGRID) [PMID 26344197]; RAF1 (IntAct) [PMID 37045861]; RET (IntAct/BioGRID) [PMID 35384245]; RHBDD1 (BioGRID) [PMID 31177093]; RNF139 (BioGRID) [PMID 19706601]; RNF43 (BioGRID) [PMID 34702444]; ROR2 (IntAct/BioGRID) [PMID 35384245]; RPN1 (BioGRID) [PMID 35271311]; RPN2 (BioGRID) [PMID 35271311]; RYK (IntAct/BioGRID) [PMID 35384245]; SAR1A (BioGRID) [PMID 35844135]; SAR1B (BioGRID) [PMID 35844135]; SCAP (BioGRID) [PMID 19706601].
SEC24B interacts with SCLT1 (IntAct/BioGRID) [PMID 26638075]; SEC13 (BioGRID) [PMID 26344197, 30596474, 35271311]; SEC16A (IntAct/BioGRID) [PMID 26496610, 30596474]; SEC23A (IntAct/BioGRID/HPRD) [PMID 10075675, 22939629, 26344197, 33961781, 35271311, 35831314]; SEC23B (BioGRID) [PMID 22939629, 26344197, 30596474, 33961781, 35271311]; SEC23IP (BioGRID) [PMID 35831314]; SEC24A (BioGRID) [PMID 22939629]; SEC31A (BioGRID) [PMID 26344197]; SEC61B (BioGRID) [PMID 34079125]; SLC25A46 (BioGRID) [PMID 32877691]; SLC27A5 (BioGRID) [PMID 33961781]; SMAP2 (BioGRID) [PMID 29395067]; SNX27 (BioGRID) [PMID 34315543]; SRA1 (BioGRID) [PMID 33961781]; SSR1 (BioGRID) [PMID 34079125]; SSX2IP (IntAct/BioGRID) [PMID 26638075]; ST7 (BioGRID) [PMID 29395067]; STAM (BioGRID) [PMID 29604273]; STAT4 (IntAct/BioGRID) [PMID 35140242]; STIM1 (BioGRID) [PMID 34079125]; STT3B (BioGRID) [PMID 35271311]; STX4 (BioGRID) [PMID 34079125]; STX6 (BioGRID) [PMID 34079125]; STX7 (BioGRID) [PMID 34079125]; STYK1 (IntAct/BioGRID) [PMID 35384245].
SEC24B interacts with SYNE3 (BioGRID) [PMID 34079125]; SYVN1 (BioGRID) [PMID 31056421]; TCEAL4 (BioGRID) [PMID 35831314]; TERF2 (BioGRID) [PMID 20811636]; TGOLN2 (IntAct/BioGRID) [PMID 29568061]; TIPARP (BioGRID) [PMID 35439318]; TMED2 (IntAct) [PMID 20427317]; TMEM17 (IntAct/BioGRID) [PMID 26638075]; TMEM216 (IntAct/BioGRID) [PMID 26638075]; TMEM255A (IntAct/BioGRID) [PMID 26186194, 28514442]; TMPO (BioGRID) [PMID 34079125]; TMPRSS2 (BioGRID) [PMID 34709727]; TMT1A (BioGRID) [PMID 34079125]; TNIP2 (BioGRID) [PMID 27609421]; TNRC6A (BioGRID) [PMID 29395067]; TNRC6B (BioGRID) [PMID 29395067]; TNRC6C (BioGRID) [PMID 29395067]; TOP3B (BioGRID) [PMID 34709727]; TRIM25 (BioGRID) [PMID 29117863]; TRIM37 (BioGRID) [PMID 32908313]; TRIM67 (BioGRID) [PMID 36215168]; TRPC3 (BioGRID) [PMID 33961781]; TRPC5 (IntAct/BioGRID) [PMID 28514442]; TSG101 (BioGRID) [PMID 19542561]; UBE2D2 (IntAct/BioGRID) [PMID 27173435].
SEC24B interacts with URGCP (IntAct/BioGRID) [PMID 27173435]; VBP1 (BioGRID) [PMID 26344197]; VIRMA (BioGRID) [PMID 29507755]; XPO1 (BioGRID) [PMID 26673895]; YIPF5 (BioGRID) [PMID 35271311]; YWHAG (IntAct/BioGRID) [PMID 36931259]; YWHAH (IntAct/BioGRID) [PMID 36931259]; ZFPL1 (BioGRID) [PMID 34079125]; ZNF777 (BioGRID) [PMID 33961781].
SEC24B is in a complex with PREB (CORUM) [PMID 21836065]; SAR1A (IntAct) [PMID 14681455, 27413010, 30065114, 35101600, 36594468]; SAR1B (IntAct/CORUM) [PMID 14681455, 21836065, 27413010, 30065114, 35101600, 36594468]; SCAP (CORUM) [PMID 21836065]; SEC13 (IntAct) [PMID 14681455, 27413010, 30065114, 35101600, 36594468]; SEC23A (CORUM) [PMID 21836065]; SEC23IP (CORUM) [PMID 21836065]; SEC24A (IntAct) [PMID 14681455, 27413010, 30065114, 35101600, 36594468]; SEC24C (IntAct) [PMID 14681455, 27413010, 30065114, 35101600, 36594468]; SEC24D (IntAct) [PMID 14681455, 27413010, 30065114, 35101600, 36594468]; SEC31A (IntAct) [PMID 14681455, 27413010, 30065114, 35101600, 36594468]; SEC31B (IntAct) [PMID 14681455, 27413010, 30065114, 35101600, 36594468]; SREBF1 (CORUM) [PMID 21836065].